Organism: Mus musculus
Source: Enrichr library MGI Mammalian Phenotype 2017
Set type: genes associated with a phenotype

Genes (17):
Adpgk, Apoc4, Atp11a, Ccr4, Gmds, Ifng, Lamc3, Myo7a, Nfil3, Rhoh, Sms, Socs1, Spns2, Stat1, Tbk1, Tcra, Tle4

Set: MP:0008039 increased NK T cell number
